PMC4548914-12866 2015 508 MOESM2 ESM.xlsx-GLU Vs HMO HMO up-Associated Gene Name
Homo sapiens, Enrichr library Rummagene signatures

Study: PMC4548914
Set type: gene sets mined from supplementary tables of open-access papers
Resource: https://rummagene.com/

Labelled up (13):
RUMY4, GHRH, ACRBP, LRRC37A2, LRRC37A3, RUMY1, RFESD, TRIM63, RUMY2, SPINK2, LRRC37A, RUMY3, LRRC37B
